positive regulation of membrane potential
Gallus gallus, Gene Ontology annotations

Any process that activates or increases the frequency, rate or extent of establishment or extent of a membrane potential, the electric potential existing across any membrane arising from charges in the membrane itself and from the charges present in the media on either side of the membrane.

Identifier: GO:0045838
Synonyms: elevation of membrane potential; up regulation of membrane potential; up-regulation of membrane potential; upregulation of membrane potential
Parent terms: is a regulation of membrane potential
Child terms with annotated genes: positive regulation of mitochondrial membrane potential (1)
Aspect: biological process
Evidence codes: IEA electronic annotation

Genes annotated directly (1):
- VPS54 (VPS54 subunit of GARP complex): involved in, IEA

Further genes annotated to more specific terms (1):
- MFN1 (mitofusin 1)
